M15.111
Homo sapiens, BloodGen3 blood transcription modules

Module aggregate: A33
Method: co-expression across 16 blood transcriptome conditions

Genes (17):
- HS.545112
- FAM209A (family with sequence similarity 209 member A)
- NECTIN2 (nectin cell adhesion molecule 2)
- TREML4 (triggering receptor expressed on myeloid cells like 4)
- INSL3 (insulin like 3)
- CD59 (CD59 molecule (CD59 blood group))
- DOK4 (docking protein 4)
- SCAMP4 (secretory carrier membrane protein 4)
- CDK5RAP2 (CDK5 regulatory subunit associated protein 2)
- MITF (melanocyte inducing transcription factor)
- PPM1N (protein phosphatase, Mg2+/Mn2+ dependent 1N (putative))
- LOC399715
- FLJ45445
- TRIM9 (tripartite motif containing 9)
- PPARG (peroxisome proliferator activated receptor gamma)
- FOSL2 (FOS like 2, AP-1 transcription factor subunit)
- SMPDL3A (sphingomyelin phosphodiesterase acid like 3A)
